Organism: Mus musculus
Source: Gene Ontology annotations
Aspect: biological process
Evidence codes: IDA direct assay; IEA electronic annotation; ISO sequence orthology

Genes annotated directly (3):
- Alkbh1 (alkB homolog 1, histone H2A dioxygenase): involved in, IDA PMID:27027282; IEA; ISO
- Alkbh4 (alkB homolog 4, lysine demethylase): involved in, IDA PMID:30982744
- App (amyloid beta precursor protein): involved in, ISO

Further genes annotated to more specific terms (56):
Smarca4 Glyr1 Myocd Kdm5a Kdm2a Sphk2 Wbp2 Kmt2a Rbm14 Vps72 Kat7 Prmt3 Ogg1 Egr1 Fam47e Atf2 Apobec2 Tet2 Smarcd1 Men1 Setd1a Atad2b 4930402K13Rik Apobec1 Atad2
Nr3c1 Kat8 Padi2 Rbbp5 Lcor Ep300 Kdm1b Pabpc1l Tet1 Macroh2a1 Sirt7 Trp53 Usp21 Mir744 Smarcb1 Apex1 Ash2l Trmt112 Brd7 Sgf29 Spi1 Phf2 Arid5b Tet3 Wdr5
Dpy30 Ctcfl Aicda Hemk2 Znhit1 Zmpste24

GO term: positive regulation of gene expression, epigenetic
An epigenetic process that increases gene expression at specific genomic regions through chromatin remodeling either by modifying higher order chromatin fiber structure, nucleosomal histones, or the cytosine DNA demethylation.
Identifier: GO:0141137
Synonyms: activation of gene expression, epigenetic; up regulation of gene expression, epigenetic; up-regulation of gene expression, epigenetic; upregulation of gene expression, epigenetic
Parent terms: is a positive regulation of gene expression; is a epigenetic regulation of gene expression
Child terms with annotated genes: transcription initiation-coupled chromatin remodeling (56); chromosomal 5-methylcytosine DNA demethylation, oxidation pathway (1)
